Gene set: PMC6848891-DataSheet 1.xlsx-Supplementary Table 4-Supplementary Table 4 STAT3 Partner Proteins As Determined By Mass Spectrometry STAT3
Species: Homo sapiens
Database: Enrichr library Rummagene transcription factors
Study: PMC6848891
Set type: gene sets mined from supplementary tables of open-access papers
Resource: https://rummagene.com/

Genes (719):
MCM2, INF2, DNAJC8, HNRNPU, VAPB, COPG1, CHMP5, PDCD11, ACO2, RPS13, GMDS, WIZ, ATAD3B, EFTUD2, HSPA4, SRP68, RAE1, RPS3A, PRDX3, TMOD3, CBR1, ACTN4, CAPRIN1, SMCHD1, PFN1,
ALCAM, RPS7, NDUFB4, LDHB, ARPC1B, CRIP2, TUBB4B, PABPC1, MYLK, CTNNA1, RPL18, H3C13, OTUB1, TIMM23, TMEM109, TPD52L2, ZNF326, PDCD5, EEF2, THOC6, PPP2CA, PYGB, ASPH, NUFIP2, FLNC,
RFC4, CDC5L, GNAS, CD2AP, TOP2A, H3C14, IARS1, RPS17, LRRC59, RPS8, HNRNPH3, SPECC1, G3BP2, MDH2, SNRPA1, LRRFIP2, NOC3L, RPRD1B, SMC1A, PRR11, ITGB1, COPS8, TFRC, LIMCH1, PPP1CA,
RPS20, SF1, NUP93, IGF2BP1, SNU13, MYL12B, HNRNPCL2, RBM4, ITPRID2, SPECC1L, SEC22B, REXO2, SMARCC2, SRSF1, GNB2, PALM2AKAP2, ATP1A1, SPTBN2, TOMM40, MRPS9, EPRS1, PPIB, PRMT1, GRN, SYNCRIP,
DHX35, DDX1, HSP90B1, GSTP1, HBD, YWHAH, GMPS, ARHGDIA, YWHAG, CPNE1, RAI14, HSPA9, HNRNPA0, DYNC1H1, RPL7, SEC23A, TOMM20, AK2, PRDX1, CHMP6, RPS10, IQGAP3, ENO1, TALDO1, FTSJ3,
PSME3, TUBB, MOGS, CACYBP, EIF3D, HNRNPDL, EFHD1, HSD17B10, SPTB, PGK1, DOCK7, ZYX, ERP29, RPL23, NUMA1, CIRBP, HES2, PSMD7, NPEPPS, RPL23A, TKT, LDHA, CCT7, CIT, SEC24C,
PSME2, SET, TK1, YWHAZ, DENND2B, SAE1, ECPAS, ILF2, TPM3, RPL22, ACTN2, MAPK1, HNRNPK, ATP5PO, HDGF, COL1A1, SRRT, MYH9, MYO1C, DCUN1D1, NUP153, CYCS, HDGFL2, QKI, PFDN2,
RPS25, CALM2, HBB, ILF3, ACTN1, SLC16A3, PPIA, ACOT8, SPTAN1, MYL9, ARF3, MRPL41, RALY, RPLP1, SSR3, HNRNPF, EIF3A, HNRNPR, VDAC2, PLEKHG3, PHB2, SIPA1, SART1, TRMT112, PFAS,
ALYREF, PFDN4, ALDOC, ATP5PD, PALLD, LAMB1, DDX5, RPP30, PRPS1L1, YWHAE, DNAJB4, CTPS1, RFC3, ATXN2, LRPPRC, SNRPB2, HSP90AB3P, ANXA2, RRM1, GOT2, THBS1, LASP1, RPL28, MTHFD1, HMGB2,
ECD, IQGAP1, APOL2, PDAP1, CAND1, PNMA2, OBSL1, PLCB4, CKAP5, MTFR1, PRKCSH, PFKP, CNP, ATP2A2, TARDBP, GTF2E2, PEBP1, MTDH, SPTBN1, TLN1, UGGT1, F5, MCM5, YWHAQ, G3BP1,
DDX21, CCDC124, RPS26, SIN3A, GOT1, EHD2, ATXN2L, BASP1, CRYZ, DDX27, CLIC1, UBE2L5, PNO1, NUP205, EXOSC8, PTRH2, ADNP, CNN3, MPRIP, RPL11, PGAM4, APRT, TRA2A, HSD17B4, APOL1,
VDAC3, PRRC2A, EIF3CL, TXLNA, EIF4A2, ACTR2, SARNP, CHCHD3, CDC42EP3, NUP133, ECI2, PLEC, KTN1, VPS35, LMNB2, GNL3, WDR1, SIN3B, PPP1R13L, RACGAP1, DST, HSPA2, HSP90AA4P, PSMC6, TJP2,
COPB2, DDX54, MCM4, PRPF6, H3C15, GTF2B, MSN, H2AC4, CRK, SLC25A3, PRPS2, TPR, ARF4, CNN1, RSU1, WDR75, SSBP1, AP2B1, MATR3, ESYT1, ANLN, DHX9, KIF2A, PPIF, DNAJB1,
ABCF1, NEXN, TRIP12, FLII, RPLP2, FERMT2, ANXA1, FHAD1, SSR4, NOTCH2, USP10, RFC2, PDCD6IP, ALDOA, DRG1, HNRNPA1L2, PRPH, RPS24, PRDX4, KPNA2, RAB1A, GTF2I, CKAP4, SUPT16H, MYO5A,
CFL1, C1QBP, SETSIP, RAB5C, DDX50, PFN2, ESYT2, PDLIM7, HNRNPUL1, MARCKS, VCL, EIF5B, NDUFS3, ATAD3C, RPL27, RPL24, RPS6, CALD1, MLEC, CCAR2, AATF, NIFK, CAPZB, SF3B3, SNRPD2,
SLC25A11, PYGL, LUZP1, EDF1, RHOB, KHSRP, MAP2K3, HSP90AB1, XPO1, CSE1L, CNN2, RANBP1, SRSF10, RPS15A, JPT2, TXNRD1, EPS8L2, MTCH2, CANX, HNRNPA1L3, RARS1, PEA15, EEF1B2, RAB3B, EFHD2,
HNRNPCL1, ANXA2P2, EIF4G1, KIF2C, RPS23, USP5, CORO1C, TWF2, NACA, NCAPG, LIMA1, GGH, P4HB, MRPL1, DCTN1, GNAI2, DDX17, MED21, APEX1, RPL34, TAX1BP3, EIF2AK2, COPZ1, RPL6, COPS4,
MACROH2A2, TPI1, RPL3, HNRNPC, PWP2, UBE2L3, UBA1, SYNE1, RPA1, PDLIM4, HSPA1B, TAGLN3, PAWR, TRA2B, CMPK1, ATIC, CEBPZ, TOMM34, HSPD1, MYH10, TIMM50, ARPC4, RAB35, TPM1, MAP1B,
EIF5AL1, AHNAK, ACAT1, FLNA, UBR3, CNOT12, PPP1R18, YWHAB, EIF4H, SUB1, RACK1, AIP, LAMC1, DCAF7, SFXN1, STAT3, SMC4, MYH14, SRSF8, SBF1, CSRP1, DNM1L, NPM1, RPL10A, RPS9,
HSP90B2P, ANXA6, THRAP3, ATP5MF, AP3D1, MYO1E, UBXN1, MCM3, H1-2, DPYSL2, PICALM, SLC25A5, KARS1, RPS4X, ELAVL1, NOP2, SNRPD1, PKM, TRIM28, SNRPB, PDLIM2, EIF3C, TJP1, SNRPD3, RPL7A,
BOP1, HADHA, SLC1A5, CTTNBP2NL, UTRN, POLR3A, HSPB1, CAD, ACAA1, HSPH1, RPS19, NPLOC4, EIF6, RBM14-RBM4, GNA11, SLC3A2, RPL31, ZC3H14, GLRX3, BUB3, FUBP1, CTNND2, HNRNPAB, ATAD3A, UTP4,
SMC3, GNA14, HNRNPH2, HSP90AA1, SNRNP200, VTN, RSL1D1, EIF3L, CLNS1A, RPL19, CFL2, MCM7, PXDN, XRCC5, HMGA1, PTPRF, CHMP4B, FN1, HSPA8, HNRNPD, GANAB, NCAPD2, NOP9, CAPNS1, MAP4,
NUP155, PSMD13, ATP5F1C, UACA, STMN1, HNRNPCL4, BCAS2, DNMT1, PSPC1, LONP1, RPN1, RPS18, MYO1B, COPE, RPS5, SF3A1, NUP188, PGAM1, SRPRB, DNAH9, CLTC, RBM14, CTSB, TIMM23B, DDX3Y,
HNRNPM, TMPO, SSRP1, LRRFIP1, RPS16, ALDH18A1, PCBP1, EEF1D, TCP1, MYL12A, EZR, SF3B6, SMARCA4, EPS8, SLIRP, ENAH, MEST, DNAJC13, TMOD2, ETFA, NDUFB5, VAPA, VDAC1, HEATR1, AIF1L,
TPM2, MSH2, SRSF7, RPL8, DHX30, KPNB1, MRPL2, H2AX, PTMS, TWF1, NOL6, RBM39, RPL21, EPHA2, KIF23, RRBP1, HNRNPA1, KIF11, CDKN2A, UBAP2L, MYO6, CAPZA1, HNRNPA3, PABPC3, PPP1R9A,
GLO1, PPP1CB, MACF1, SRSF11, ACOT7, PAFAH1B2, CTTN, PHB1, ARPC2, NAT10, HDLBP, XRCC6, UNC45A, RPL12, EMD, CORO1B, PCNA, PCBP2, MYO18A, PDS5A, VARS1, GAPDH, STRAP, PFKM, PDLIM1,
H2AC8, LYZ, MAP7D1, EIF3I, RPS2, ANXA5, NOSIP, TPX2, RAB7A, XPO5, RPS26P11, GNAI3, ACLY, EWSR1, HYOU1, MBD3, TAGLN, NDUFA9, RAP1A, MYO5B, RAB10, TEX10, ITCH, CHMP4BP1, BCLAF1,
FXR1, RPLP0, FLNB, DDX18, CAPZA2, RPL9, ZC3H4, ARPC3, CTNND1, GATAD2B, HSPA5, COPA, VCP, PRDX2, MTA2, RPL14, ARHGAP11A, SMTN, PSMA5, TRIOBP, IMMT, PLOD2, DDX24, MYL6B, CDC42,
SMARCC1, EIF5A, SND1, TAGLN2, ACSL3, SCRIB, TPM4, NUP35, PGRMC2, GOLGA2, FUS, RPLP0P6, STOML2, DHX15, SMS, CYB5R3, DDB1, AFAP1, PPP1R12A
